# Narrow femoral neck

Organism: Homo sapiens
Source: Human Phenotype Ontology gene annotations

An abnormally reduced diameter of the femoral neck (which is the process of bone, connecting the femoral head with the femoral shaft).

Genes with this phenotype in their diseases (2):
- COL2A1 (collagen type II alpha 1 chain): spondyloepiphyseal dysplasia with metatarsal shortening (OMIM:609162)
- KIF22 (kinesin family member 22): spondyloepimetaphyseal dysplasia with multiple dislocations (OMIM:603546)

Identifier: HP:0008819
Synonyms: Narrow neck of thigh bone
Parent terms: is a Abnormal femoral neck morphology
